Coagulation factor XI (F11)
Therapeutic Target Database, clinical trial target

Gene: F11
Synonyms: Plasma thromboplastin antecedent; PTA; FXI
Class: Peptidase
EC number: EC 3.4.21.27
Function: Factor XI triggers the middle phase of the intrinsic pathway of blood coagulation by activating factor IX.

Drugs by highest clinical status
IND submitted: A186
Phase 3: Asundexian
Phase 2: Abelacimab; MK-2060
Phase 1: EP-7041 (inhibitor); AB023; A336
